Organism: Homo sapiens
Source: Harmonizome dataset GeneRIF Biological Term Annotations
Set type: biological term
Association: gene-biological term associations from literature-supported statements describing functions of genes
Measurement: association by literature curation

Genes (32):
- IL6 (interleukin 6)
- MAPK14 (mitogen-activated protein kinase 14)
- SLIT2 (slit guidance ligand 2)
- TNF (tumor necrosis factor)
- FCGR1A (Fc gamma receptor Ia)
- P2RX1 (purinergic receptor P2X 1)
- ROBO4 (roundabout guidance receptor 4)
- TLR2 (toll like receptor 2)
- CXCL8 (C-X-C motif chemokine ligand 8)
- MMP2 (matrix metallopeptidase 2)
- TREM1 (triggering receptor expressed on myeloid cells 1)
- F5 (coagulation factor V)
- LRP2 (LDL receptor related protein 2)
- OXT (oxytocin/neurophysin I prepropeptide)
- ANGPT2 (angiopoietin 2)
- SUSD6 (sushi domain containing 6)
- VCAM1 (vascular cell adhesion molecule 1)
- PLG (plasminogen)
- PROC (protein C, inactivator of coagulation factors Va and VIIIa)
- GHRL (ghrelin and obestatin prepropeptide)
- SVEP1 (sushi, von Willebrand factor type A, EGF and pentraxin domain containing 1)
- LY96 (lymphocyte antigen 96)
- CUBN (cubilin)
- SELE (selectin E)
- VIPR1 (vasoactive intestinal peptide receptor 1)
- TLR4 (toll like receptor 4)
- ANGPT1 (angiopoietin 1)
- IL6ST (interleukin 6 cytokine family signal transducer)
- SRPX2 (sushi repeat containing protein X-linked 2)
- IFNG (interferon gamma)
- IRAK3 (interleukin 1 receptor associated kinase 3)
- ICAM1 (intercellular adhesion molecule 1)

Gene list: endotoxemia
